# mitochondrial respiratory chain complex III assembly

Organism: Saccharomyces cerevisiae S288C
Source: Gene Ontology annotations
Aspect: biological process
Evidence codes: IBA biological aspect of ancestor; IDA direct assay; IEA electronic annotation; IMP mutant phenotype; IPI physical interaction

The aggregation, arrangement and bonding together of a set of components to form the cytochrome bc(1) complex (also known as ubiquinol-cytochrome c reductase), in the mitochondrial inner membrane.

Genes annotated directly (12):
- COI1 (Coi1p): involved in, IMP PMID:28794267
- ISA2 (Isa2p): involved in, IMP PMID:40642800
- FMP10 (Fmp10p): involved in, IDA PMID:39623166
- CBP6 (Cbp6p): involved in, IDA PMID:21670217; IPI with CBP4 PMID:21670217; IPI with CBP3 PMID:21670217; IBA
- QCR9 (ubiquinol--cytochrome-c reductase subunit 9): involved in, IMP PMID:8389362
- FMP25 (Fmp25p): involved in, IMP PMID:21168530; IBA
- BCS1 (bifunctional AAA family ATPase chaperone/translocase BCS1): involved in, IMP PMID:10508156; IMP PMID:22017868; IBA; IEA
- MZM1 (Mzm1p): involved in, IMP PMID:21807901; IEA; IBA
- CBS1 (Cbs1p): involved in, IMP PMID:3033440
- QCR7 (ubiquinol--cytochrome-c reductase subunit 7): involved in, IMP PMID:11556808
- CBP3 (Cbp3p): involved in, IMP PMID:11522252; IMP PMID:15759116; IDA PMID:21670217; IBA
- CBP4 (Cbp4p): involved in, IMP PMID:15759116; IMP PMID:8063753; IBA

Complexes and other annotated entities (1):
- CBP3-CBP6 complex: involved in, IDA PMID:21670217

Identifier: GO:0034551
Synonyms: mitochondrial cytochrome bc(1) complex assembly
Parent terms: is a respiratory chain complex III assembly; is a mitochondrial respiratory chain complex assembly
